Organism: Homo sapiens
Source: Harmonizome dataset HMDB Metabolites of Enzymes
Set type: metabolite
Association: protein-metabolite associations by manual literature curation
Measurement: association by literature curation

Genes (34):
- APOA4 (apolipoprotein A4)
- PLB1 (phospholipase B1)
- CEL (carboxyl ester lipase)
- APOC3 (apolipoprotein C3)
- LIPF (lipase F, gastric type)
- LIPA (lipase A, lysosomal acid type)
- CD36 (CD36 molecule (CD36 blood group))
- MGLL (monoglyceride lipase)
- LPL (lipoprotein lipase)
- MOGAT3 (monoacylglycerol O-acyltransferase 3)
- MTTP (microsomal triglyceride transfer protein)
- PNLIPRP2 (pancreatic lipase related protein 2 (gene/pseudogene))
- SLC27A1 (solute carrier family 27 member 1)
- CPT1B (carnitine palmitoyltransferase 1B)
- DGAT1 (diacylglycerol O-acyltransferase 1)
- APOB (apolipoprotein B)
- APOE (apolipoprotein E)
- P4HB (prolyl 4-hydroxylase subunit beta)
- CES1 (carboxylesterase 1)
- CPT2 (carnitine palmitoyltransferase 2)
- LIPG (lipase G, endothelial type)
- LIPE (lipase E, hormone sensitive type)
- CPT1A (carnitine palmitoyltransferase 1A)
- PNLIPRP1 (pancreatic lipase related protein 1)
- CETP (cholesteryl ester transfer protein)
- APOA1 (apolipoprotein A1)
- LIPC (lipase C, hepatic type)
- PNPLA4 (patatin like domain 4, phospholipase and triacylglycerol lipase)
- DGAT2 (diacylglycerol O-acyltransferase 2)
- APOA5 (apolipoprotein A5)
- PNPLA3 (patatin like domain 3, 1-acylglycerol-3-phosphate O-acyltransferase)
- PNLIP (pancreatic lipase)
- MOGAT1 (monoacylglycerol O-acyltransferase 1)
- MOGAT2 (monoacylglycerol O-acyltransferase 2)

Set: TG(20:4(8Z,11Z,14Z,17Z)/22:5(4Z,7Z,10Z,13Z,16Z)/22:6(4Z,7Z,10Z,13Z,16Z,19Z))
Link: http://www.hmdb.ca/metabolites/HMDB55649
